Disease: immunodeficiency 15A
Species: Danio rerio
Database: Alliance of Genome Resources disease annotations
Description: A combined T cell and B cell immunodeficiency characterized by immune dysregulation, combined T and B cell deficiency, inflammation, and epithelial defects that has material basis in heterozygous missense mutation in the IKBKB gene on chromosome 8p11.21.
Identifier: DOID:0111960
Synonyms: IMD15A
Parent terms: is a autosomal dominant disease; is a combined T cell and B cell immunodeficiency; is a IMMUNODEFICIENCY 15
Evidence codes: IEA electronic annotation

Associated genes (1):
- ikbkb (inhibitor of nuclear factor kappa B kinase subunit beta): implicated via orthology, IEA based on IKBKB (Hsa), Ikbkb (Mmu)
